DEFB110 (Homo sapiens): relations recorded in curated interaction databases

DEFB110 interacts with ADAM11 (BioGRID) [PMID 33961781]; ARMC8 (BioGRID) [PMID 33961781]; CACNA2D2 (BioGRID) [PMID 33961781]; CAMKMT (BioGRID) [PMID 33961781]; CTBS (BioGRID) [PMID 33961781]; FUT11 (BioGRID) [PMID 33961781]; GRN (BioGRID) [PMID 33961781]; HLA-DQA1 (BioGRID) [PMID 33961781]; HSPA5 (BioGRID) [PMID 33961781]; LRP11 (BioGRID) [PMID 33961781]; NME2P1 (BioGRID) [PMID 33961781]; PICK1 (BioGRID) [PMID 33961781]; TMEM67 (BioGRID) [PMID 33961781]; UBR2 (BioGRID) [PMID 33961781].